Disease: pseudopseudohypoparathyroidism
Species: Rattus norvegicus
Database: Rat Genome Database disease ontology annotations
Description: A pseudohypoparathyroidism characterized by a lack of resistance to parathyroid hormone or other hormones along with the constellation of clinical features referred to as Albright hereditary osteodystrophy and that has material basis in a mutation resulting in loss of function of the Gs-alpha isoform of the GNAS gene on the paternal allele. This results in expression of the Gs-alpha protein only from the maternal allele.
Identifier: DOID:4183
Synonyms: Albright Hereditary Osteodystrophy without Multiple Hormone Resistance; normocalcemic pseudohypoparathyroidism; PPHP; Pseudopseudo Hypoparathyroidism; pseudo pseudohypoparathyroidism
Parent terms: is a pseudohypoparathyroidism
Evidence codes: ISO sequence orthology; ISS sequence or structural similarity

Genes annotated directly (1):
- Gnas (GNAS complex locus): ISO from OMIM; ISO from ClinVar PMID:10980525; ISO from CTD PMID:9506752; 1 more
